Panel: Cholestasis
Organism: Homo sapiens
Source: PanelApp Australia gene panels (green: diagnostic grade; amber: borderline; red: low evidence)
This panel was developed by and is maintained by VCGS. It includes primary liver disorders as well as metabolic and other multi-system disorders that have been reported to cause cholestasis. Please also consider using the Liver Failure_Paediatric panel if clinically indicated. The content of this panel has been compared against the Genomics England PanelApp 'Cholestasis' panel V1.21, with all discrepancies reviewed and resolved, and reciprocal feedback provided to Genomics England.
Parent terms: is a Gastroenterological disorders

Genes on the panel (101):
- ABCB11 (ATP binding cassette subfamily B member 11): green, (biallelic; Cholestasis, benign recurrent intrahepatic, 2, MIM# 605479 AR; Cholestasis, progressive familial intrahepatic 2, MIM# 601847 AR) PMID:16871584 PMID:23141890
- ABCB4 (ATP binding cassette subfamily B member 4): green, (both monoallelic and biallelic (but biallelic mutations cause a more severe disease form); Cholestasis, progressive familial intrahepatic 3 MIM#602347; disorder of bile acid metabolism) PMID:8666348 PMID:17726488
- ABCC2 (ATP binding cassette subfamily C member 2): green, (biallelic; Dubin-Johnson syndrome, MIM# 237500)
- ABCG5 (ATP binding cassette subfamily G member 5): red, (biallelic; Sitosterolemia 2, MIM# 618666) PMID:18441155
- ABCG8 (ATP binding cassette subfamily G member 8): red, (biallelic; Sitosterolemia 1, MIM# 210250) PMID:18441155
- ADK (adenosine kinase): green, (biallelic; Hypermethioninemia due to adenosine kinase deficiency, MIM# 614300) PMID:21963049 PMID:17120046
- AKR1D1 (aldo-keto reductase family 1 member D1): green, (biallelic; Bile acid synthesis defect, congenital, 2, MIM# 235555) PMID:12970144 PMID:20522910
- ALDOB (aldolase, fructose-bisphosphate B): green, (biallelic; Fructose intolerance, hereditary, MIM# 229600)
- AMACR (alpha-methylacyl-CoA racemase): green, (biallelic; Bile acid synthesis defect, congenital, 4, MIM# 214950) PMID:31951345 PMID:24735479
- ARG1 (arginase 1): red, (biallelic; Argininemia, MIM# 207800)
- ATP7B (ATPase copper transporting beta): green, (biallelic; Wilson disease, MIM# 277900)
- ATP8B1 (ATPase phospholipid transporting 8B1): green, (both monoallelic and biallelic (but biallelic mutations cause a more severe disease form); Cholestasis, progressive familial intrahepatic 1, MIM# 211600; Cholestasis, benign recurrent intrahepatic, MIM# 243300) PMID:15239083
- BAAT (bile acid-CoA:amino acid N-acyltransferase): green, (biallelic; Bile acid conjugation defect 1, MIM# 619232) PMID:12704386 PMID:23415802
- BCS1L (BCS1 ubiquinol-cytochrome c reductase complex chaperone): green, (biallelic; GRACILE syndrome, MIM# 603358; Mitochondrial complex III deficiency, nuclear type 1 , MIM#112400) PMID:12215968
- CC2D2A (coiled-coil and C2 domain containing 2A): green, (biallelic; COACH syndrome 2, MIM# 619111; Meckel syndrome 6, MIM#612284)
- CFTR (CF transmembrane conductance regulator): green, (biallelic; Cystic fibrosis, MIM# 219700) PMID:25097709 PMID:8813874
- CLDN1 (claudin 1): green, (biallelic; Ichthyosis, leukocyte vacuoles, alopecia, and sclerosing cholangitis MIM#607626) PMID:12164927 PMID:11889141
- COG7 (component of oligomeric golgi complex 7): green, (biallelic; Congenital disorder of glycosylation, type IIe , MIM#608779) PMID:19577670 PMID:17395513
- CYP27A1 (cytochrome P450 family 27 subfamily A member 1): green, (biallelic; Cerebrotendinous xanthomatosis, MIM# 213700)
- CYP7B1 (cytochrome P450 family 7 subfamily B member 1): green, (biallelic; Bile acid synthesis defect, congenital, 3, MIM# 613812) PMID:31337596 PMID:30366773
- DCDC2 (doublecortin domain containing 2): green, (biallelic; Sclerosing cholangitis, neonatal, MIM# 617394) PMID:27319779 PMID:27469900
- DGUOK (deoxyguanosine kinase): green, (biallelic; Mitochondrial DNA depletion syndrome 3 (hepatocerebral type), MIM# 251880; Portal hypertension, noncirrhotic, 1, MIM# 617068)
- DHCR7 (7-dehydrocholesterol reductase): amber, (biallelic; Smith-Lemli-Opitz syndrome, MIM# 270400) PMID:20052364
- ERCC1 (ERCC excision repair 1, endonuclease non-catalytic subunit): green, (biallelic; Hepatorenal syndrome, MONDO:0001382, ERCC1-related)
- FAH (fumarylacetoacetate hydrolase): green, (biallelic; Tyrosinaemia, type I, MIM# 276700)
- FOCAD (focadhesin): green, (biallelic; Liver disease, severe congenital, MIM# 619991) PMID:35864190
- GALM (galactose mutarotase): green, (biallelic; type IV galactosaemia) PMID:30451973 PMID:30910422
- GALT (galactose-1-phosphate uridylyltransferase): green, (biallelic; Galactosemia, MIM# 230400) PMID:30693370
- GBA1 (glucosylceramidase beta 1): green, (biallelic; Gaucher disease) PMID:32324335
- GBE1 (1,4-alpha-glucan branching enzyme 1): green, (biallelic; Glycogen storage disease IV, MIM# 232500)
- HADHA (hydroxyacyl-CoA dehydrogenase trifunctional multienzyme complex subunit alpha): red, (biallelic; LCHAD deficiency, MIM# 609016; Mitochondrial trifunctional protein deficiency, MIM# 609015) PMID:9003853
- HAMP (hepcidin antimicrobial peptide): red, (biallelic; Hemochromatosis, type 2B, MIM# 613313) PMID:12469120
- HFE (homeostatic iron regulator): red, (biallelic; Hemochromatosis, MIM# 235200)
- HJV (hemojuvelin BMP co-receptor): red, (biallelic; Hemochromatosis, type 2A, MIM# 602390)
- HNF1B (HNF1 homeobox B): green, (monoallelic; Renal cysts and diabetes syndrome, MIM# 137920) PMID:28324003 PMID:29727438
- HSD3B7 (hydroxy-delta-5-steroid dehydrogenase, 3 beta- and steroid delta-isomerase 7): green, (biallelic; Bile acid synthesis defect, congenital, 1 MIM#607765)
- IARS1 (isoleucyl-tRNA synthetase 1): amber, (biallelic; Growth retardation, impaired intellectual development, hypotonia, and hepatopathy, MIM#617093) PMID:27426735 PMID:27891590
- IFT56 (intraflagellar transport 56): green, (biallelic; Biliary, renal, neurologic, and skeletal syndrome, MIM# 619534; Ciliopathy Syndrome with Biliary, Renal, Neurological, and Skeletal Manifestations) PMID:34177428 PMID:32617964
- INVS (inversin): red, (biallelic; Nephronophthisis 2, infantile, MIM# 602088) PMID:10421642
- JAG1 (jagged canonical Notch ligand 1): green, (monoallelic; Alagille syndrome, MIM#118450)
- KIF12 (kinesin family member 12): green, (biallelic; Cholestasis, progressive familial intrahepatic, 8, MIM# 619662) PMID:30250217 PMID:30976738
- LARS1 (leucyl-tRNA synthetase 1): amber, (biallelic; Infantile liver failure syndrome 1, MIM# 615438) PMID:28774368 PMID:30349989
- LIPA (lipase A, lysosomal acid type): amber, (biallelic; Cholesteryl ester storage disease, MIM# 278000; Wolman disease, MIM# 278000)
- LSR (lipolysis stimulated lipoprotein receptor): green, (biallelic; Progressive familial intrahepatic cholestasis, MONDO:0015762, LSR-related; transient neonatal cholestasis) PMID:32303357 PMID:30250217
- MKS1 (MKS transition zone complex subunit 1): red, (biallelic; Meckel syndrome 1, MIM# 249000)
- MMP15 (matrix metallopeptidase 15): amber, (biallelic; Cholestasis; Congenital heart disease) PMID:33875846
- MPI (mannose phosphate isomerase): amber, (biallelic; Congenital disorder of glycosylation, type Ib, MIM# 602579)
- MPV17 (mitochondrial inner membrane protein MPV17): green, (biallelic; Mitochondrial DNA depletion syndrome 6 (hepatocerebral type), MIM# 256810)
- MVK (mevalonate kinase): red, (biallelic; Mevalonic aciduria, MIM# 610377)
- MYO5B (myosin VB): green, (biallelic; Microvillus inclusion disease, MIM#251850; Cholestasis, progressive familial intrahepatic, 10, MIM# 619868) PMID:28027573 PMID:27532546
- NOTCH2 (notch receptor 2): green, (monoallelic; Alagille syndrome 2 (MIM#610205)) PMID:16773578 PMID:21378985
- NPC1 (NPC intracellular cholesterol transporter 1): green, (biallelic; Niemann-Pick disease, MIM# 257220)
- NPC2 (NPC intracellular cholesterol transporter 2): green, (biallelic; Niemann-pick disease, type C2 MIM#607625)
- NPHP1 (nephrocystin 1): red, (biallelic; Joubert syndrome 4 609583; Nephronophthisis 1, juvenile ,MIM# 256100)
- NPHP3 (nephrocystin 3): green, (biallelic; Renal-hepatic-pancreatic dysplasia 1, MIM# 208540) PMID:18371931 PMID:20007846
- NPHP4 (nephrocystin 4): red, (biallelic; Nephronophthisis 4, MIM# 606966; Senior-Loken syndrome 4, MIM# 606996)
- NR1H4 (nuclear receptor subfamily 1 group H member 4): green, (biallelic; Cholestasis, progressive familial intrahepatic, 5, MIM# 617049) PMID:26888176 PMID:32443034
- NUDCD2 (NudC domain containing 2): amber, (biallelic; Multiple congenital anomalies (MONDO:0019042), NUDCD2-related) PMID:37272762
- PEX1 (peroxisomal biogenesis factor 1): green, (biallelic; Peroxisome biogenesis disorder 1A (Zellweger), MIM# 214100)
- PEX10 (peroxisomal biogenesis factor 10): red, (biallelic; Peroxisome biogenesis disorder 6A (Zellweger), MIM# 614870)
- PEX11B (peroxisomal biogenesis factor 11 beta): red, (biallelic; Peroxisome biogenesis disorder 14B, MIM# 614920)
- PEX12 (peroxisomal biogenesis factor 12): green, (biallelic; Peroxisome biogenesis disorder 3A (Zellweger) (MIM#614859))
- PEX13 (peroxisomal biogenesis factor 13): red, (biallelic; Peroxisome biogenesis disorder 11A (Zellweger), MIM# 614883)
- PEX14 (peroxisomal biogenesis factor 14): amber, (biallelic; Peroxisome biogenesis disorder 13A (Zellweger), MIM# 614887) PMID:21686775 PMID:18285423
- PEX16 (peroxisomal biogenesis factor 16): red, (biallelic; Peroxisome biogenesis disorder 13A (Zellweger), MIM# 614887)
- PEX19 (peroxisomal biogenesis factor 19): red, (biallelic; Peroxisome biogenesis disorder 8A (Zellweger), MIM# 614876) PMID:20683989
- PEX2 (peroxisomal biogenesis factor 2): green, (biallelic; Peroxisome biogenesis disorder 5A (Zellweger) MIM#614866)
- PEX26 (peroxisomal biogenesis factor 26): green, (biallelic; Peroxisome biogenesis disorder 7A (Zellweger) MIM#614872)
- PEX3 (peroxisomal biogenesis factor 3): red, (biallelic; Peroxisome biogenesis disorder 12A (Zellweger), MIM# 614886)
- PEX5 (peroxisomal biogenesis factor 5): red, (biallelic; Peroxisome biogenesis disorder 10A (Zellweger), MIM# 614882)
- PEX6 (peroxisomal biogenesis factor 6): green, (biallelic; Peroxisome biogenesis disorder 4A (Zellweger) (MIM#614862))
- PEX7 (peroxisomal biogenesis factor 7): red, (biallelic; Peroxisome biogenesis disorder 2A (Zellweger), MIM# 214110)
- PKHD1 (PKHD1 ciliary IPT domain containing fibrocystin/polyductin): green, (biallelic; Polycystic kidney disease 4, with or without hepatic disease, MIM# 263200) PMID:30366773 PMID:25771912
- PLEC (plectin): amber, (biallelic; Progressive familial intrahepatic cholestasis, MONDO:0015762, PLEC-related) PMID:39168815
- POLG (DNA polymerase gamma, catalytic subunit): red, (biallelic; Mitochondrial DNA depletion syndrome 4A (Alpers type), MIM# 203700)
- PPM1F (protein phosphatase, Mg2+/Mn2+ dependent 1F): red, (biallelic; sclerosing cholangitis; short stature) PMID:30250217
- PSKH1 (protein serine kinase H1): green, (biallelic; Cholestasis, progressive familial intrahepatic, 13, MIM# 620962)
- PTK2B (protein tyrosine kinase 2 beta): red, (monoallelic; Inborn error of immunity, MONDO:0003778, PTK2B-related) PMID:42252453
- SEMA7A (semaphorin 7A (JohnMiltonHagen blood group)): amber, (biallelic; Cholestasis, progressive familial intrahepatic, 11 , MIM# 619874) PMID:34585848
- SERPINA1 (serpin family A member 1): green, (biallelic; Emphysema due to AAT deficiency, MIM#613490; Emphysema-cirrhosis, due to AAT deficiency, MIM#613490) PMID:20301692 PMID:9041988
- SLC25A13 (solute carrier family 25 member 13): green, (biallelic; Citrullinemia, type II, neonatal-onset, MIM# 605814)
- SLC27A5 (solute carrier family 27 member 5): red, (unknown; Disorder of bile acid metabolism)
- SLC30A10 (solute carrier family 30 member 10): red, (biallelic; Hypermanganesemia with dystonia 1, MIM# 613280)
- SLC40A1 (solute carrier family 40 member 1): red, (monoallelic; Hemochromatosis, type 4, MIM# 606069)
- SLC51A (solute carrier family 51 member A): red, (biallelic; Cholestasis, progressive familial intrahepatic, 6, MIM#	619484) PMID:31863603
- SLC51B (SLC51 subunit beta): red, (biallelic; Bile acid malabsorption, primary, 2, MIM# 619481; Congenital diarrhoea) PMID:28898457
- SMPD1 (sphingomyelin phosphodiesterase 1): red, (biallelic; Niemann-Pick disease)
- TALDO1 (transaldolase 1): green, (biallelic; Transaldolase deficiency, MIM# 606003)
- TFR2 (transferrin receptor 2): red, (biallelic; Haemochromatosis, type 3 (MIM#604250)) PMID:24847265 PMID:29743178
- TJP2 (tight junction protein 2): green, (biallelic; Cholestasis, progressive familial intrahepatic 4, MIM# 615878) PMID:24614073 PMID:25921221
- TMEM216 (transmembrane protein 216): red, (biallelic; Meckel syndrome 2, MIM# 603194)
- TRMU (tRNA mitochondrial 2-thiouridylase): amber, (biallelic; Liver failure, transient infantile, MIM# 613070)
- UGT1A1 (UDP glucuronosyltransferase family 1 member A1): green, (biallelic; Crigler-Najjar syndrome, type I MIM#218800; Crigler-Najjar syndrome, type II MIM#606785)
- UNC45A (unc-45 myosin chaperone A): green, (biallelic; Osteootohepatoenteric syndrome, MIM# 619377; Cholestasis) PMID:29429573
- USP53 (ubiquitin specific peptidase 53): green, (biallelic; Cholestasis, progressive familial intrahepatic, 7, with or without hearing loss, MIM# 619658) PMID:30250217 PMID:32124521
- VIPAS39 (VPS33B interacting protein, apical-basolateral polarity regulator, spe-39 homolog): green, (biallelic; Arthrogryposis, renal dysfunction, and cholestasis 2, MIM#613404) PMID:20190753
- VPS33B (VPS33B late endosome and lysosome associated): green, (biallelic; Arthrogryposis, renal dysfunction, and cholestasis 1 (MIM#208085)) PMID:31240160 PMID:31777725
- VPS50 (VPS50 subunit of EARP/GARPII complex): green, (biallelic; Neurodevelopmental disorder with microcephaly, seizures, and neonatal cholestasis , MIM#619685; Neonatal cholestatic liver disease) PMID:34037727
- WDR83OS (WD repeat domain 83 opposite strand): green, (biallelic; Neurodevelopmental disorder with variable familial hypercholanemia, MIM#	621016) PMID:39471804 PMID:30250217
- YARS1 (tyrosyl-tRNA synthetase 1): green, (biallelic; Infantile-onset multisystem neurologic, endocrine, and pancreatic disease 2, MIM# 619418) PMID:30304524 PMID:29232904
- ZFYVE19 (zinc finger FYVE-type containing 19): green, (biallelic; Cholestasis) PMID:32737136
